# abnormal intestinal epithelium morphology

Organism: Mus musculus
Source: Mouse Genome Informatics, Mammalian Phenotype annotations of single-gene genotypes

any structural anomaly of the cellular avascular layer of the digestive tube passing from the stomach to the anus

Genes whose perturbation gives this phenotype (57):
- Pou2af2 (POU domain, class 2, associating factor 2): Pou2af2<em1Crva>/Pou2af2<em1Crva> PMID:35576971
- Inava (innate immunity activator): Inava<tm1.1Itl>/Inava<tm1.1Itl> PMID:29420262
- Il2 (interleukin 2): Il2<tm1Hor>/Il2<tm1Hor> PMID:7595226
- Pls1 (plastin 1 (I-isoform)): Pls1<tm1Fri>/Pls1<tm1Fri> PMID:19321664
- Cbfa2t2 (CBFA2/RUNX1 translocation partner 2): Cbfa2t2<tm1Swh>/Cbfa2t2<tm1Swh> PMID:16227606
- Gimap5 (GTPase, IMAP family member 5): Gimap5<m1Btlr>/Gimap5<m1Btlr> PMID:20190135
- B4galt1 (UDP-Gal:betaGlcNAc beta 1,4- galactosyltransferase, polypeptide 1): B4galt1<tm1Yiw>/B4galt1<tm1Yiw> PMID:9155011
- Tff3 (trefoil factor 3, intestinal): Tff3<tm1Dkpy>/Tff3<tm1Dkpy> PMID:8824194
- Anxa1 (annexin A1): Anxa1<tm1Rjf>/Anxa1<tm1Rjf> PMID:18802107
- Lypd8 (LY6/PLAUR domain containing 8): Lypd8<tm2Ktak>/Lypd8<tm2Ktak> PMID:27027293
- Ush1c (USH1 protein network component harmonin): Ush1c<tm1Xzl>/Ush1c<tm1Xzl> PMID:24725409
- Rag2 (recombination activating gene 2): Rag2<tm1Fwa>/Rag2<tm1Fwa> PMID:11884426
- Rnf186 (ring finger protein 186): Rnf186<tm1Ktak>/Rnf186<tm1Ktak> PMID:27381925
- E2f4 (E2F transcription factor 4): E2f4<tm1Jrn>/E2f4<tm1Jrn> PMID:10983977
- Elf3 (E74-like factor 3): Elf3<tm1Pjh>/Elf3<tm1Pjh> PMID:11984530
- Klf4 (Kruppel-like transcription factor 4 (gut)): Klf4<tm1.1Khk>/Klf4<tm1.1Khk> PMID:12015290
- Foxl1 (forkhead box L1): Foxl1<tm1Khk>/Foxl1<tm1Khk> PMID:9203584
- Ighm (immunoglobulin heavy constant mu): Ighm<tm1Cgn>/Ighm<tm1Cgn> PMID:11884426
- Runx1t1 (RUNX1 translocation partner 1): Runx1t1<tm1Fc>/Runx1t1<tm1Fc> PMID:11463846
- Enpp7 (ectonucleotide pyrophosphatase/phosphodiesterase 7): Enpp7<tm1Rudd>/Enpp7<tm1Rudd> PMID:21177474
- Fam3d (FAM3 metabolism regulating signaling molecule D): Fam3d<em1Wko>/Fam3d<em1Wko> PMID:33219235
- Tlr2 (toll-like receptor 2): Tlr2<tm1Kir>/Tlr2<tm1Kir> PMID:20885960
- Retnlb (resistin like beta): Retnlb<tm1Mer>/Retnlb<tm1Mer> PMID:16815164
- Tmigd1 (transmembrane and immunoglobulin domain containing 1): Tmigd1<em1Gpt>/Tmigd1<em1Gpt> PMID:33129760
- Pglyrp3 (peptidoglycan recognition protein 3): Pglyrp3<tm1Rdz>/Pglyrp3<tm1Rdz> PMID:20709292
- Ezr (ezrin): Ezr<tm1Aim>/Ezr<tm1Aim> PMID:15177033
- Tcf7l2 (transcription factor 7 like 2, T cell specific, HMG box): Tcf7l2<tm1Cle>/Tcf7l2<tm1Cle> PMID:9697701
- Nkx2-3 (NK2 homeobox 3): Nkx2-3<tm1Hha>/Nkx2-3<tm1Hha> PMID:10207146
- Pitpna (phosphatidylinositol transfer protein, alpha): Pitpna<tm1Vab>/Pitpna<tm1Vab> PMID:12788952; Pitpna<Gt(OST1152)Lex>/Pitpna<Gt(OST1152)Lex> PMID:12788952
- Pglyrp2 (peptidoglycan recognition protein 2): Pglyrp2<tm1Rdz>/Pglyrp2<tm1Rdz> PMID:20709292
- Fgf10 (fibroblast growth factor 10): Fgf10<tm1Ska>/Fgf10<tm1Ska> PMID:16956603; Fgf10<tm1Ska>/Fgf10<Tg(Myl3-lacZ)24Buck> PMID:16956603
- Pik3cd (phosphatidylinositol-4,5-bisphosphate 3-kinase catalytic subunit delta): Pik3cd<tm1.1Bvan>/Pik3cd<tm1.1Bvan> PMID:12130661
- Ccne1 (cyclin E1): Ccne1<tm1Clur>/Ccne1<tm1Clur> PMID:18559482; Ccne1<tm1Jro>/Ccne1<tm1Jro> PMID:18559482
- Arhgap17 (Rho GTPase activating protein 17): Arhgap17<Gt(RRN062)Byg>/Arhgap17<Gt(RRN062)Byg> PMID:27229483
- Ttll3 (tubulin tyrosine ligase-like family, member 3): Ttll3<tm1a(EUCOMM)Wtsi>/Ttll3<tm1a(EUCOMM)Wtsi> PMID:25180231
- Pglyrp1 (peptidoglycan recognition protein 1): Pglyrp1<tm1Rdz>/Pglyrp1<tm1Rdz> PMID:20709292
- Lepr (leptin receptor): Lepr<db>/Lepr<db> PMID:17023554
- Lama5 (laminin, alpha 5): Lama5<tm1Jhm>/Lama5<tm1Jhm> PMID:12921739
- Usp22 (ubiquitin specific peptidase 22): Usp22<tm1a(KOMP)Wtsi>/Usp22<tm1a(KOMP)Wtsi> PMID:26431380
- Ep300 (E1A binding protein p300): Ep300<tm1Reck>/Ep300<+> PMID:14517255
- Nherf1 (NHERF family PDZ scaffold protein 1): Nherf1<tm1Geo>/Nherf1<tm1Geo> PMID:15591354
- Ndst4 (N-deacetylase/N-sulfotransferase (heparin glucosaminyl) 4): Ndst4<tm1.1Ntuy>/Ndst4<tm1.1Ntuy> PMID:27793051
- Epcam (epithelial cell adhesion molecule): Epcam<Gt(RST412)Byg>/Epcam<Gt(RST412)Byg> PMID:23209569
- Map3k14 (mitogen-activated protein kinase kinase kinase 14): Map3k14<aly>/Map3k14<aly> PMID:11884426
- Mycn (Mycn proto-oncogene, bHLH transcription factor): Mycn<tm1Par>/Mycn<tm1Par> PMID:1459449
- Lep (leptin): Lep<ob>/Lep<ob> PMID:17023554
- Il10 (interleukin 10): Il10<tm1Cgn>/Il10<tm1Cgn> PMID:8402911
- Abcb1a (ATP-binding cassette, sub-family B member 1A): Abcb1a<tm1Bor>/Abcb1a<tm1Bor> PMID:9820555
- Il4ra (interleukin 4 receptor, alpha): Il4ra<tm1Fbb>/Il4ra<tm1Fbb> PMID:18220315
- Pglyrp4 (peptidoglycan recognition protein 4): Pglyrp4<tm1Rdz>/Pglyrp4<tm1Rdz> PMID:20709292
- Vdr (vitamin D (1,25-dihydroxyvitamin D3) receptor): Vdr<tm1Mbd>/Vdr<tm1Mbd> PMID:17962355
- Krt8 (keratin 8): Krt8<tm1Rgo>/Krt8<tm1Rgo> PMID:11171325
- Myo5b (myosin VB): Myo5b<tm1a(KOMP)Wtsi>/Myo5b<tm1a(KOMP)Wtsi> PMID:26201991
- Ap1m2 (adaptor protein complex AP-1, mu 2 subunit): Ap1m2<tm1.1Ohno>/Ap1m2<tm1.1Ohno> PMID:23684748
- Mir10b (microRNA 10b): Mir10b<em1Rosay>/Mir10b<em1Rosay> PMID:37723933
- Prkdc (protein kinase, DNA activated, catalytic polypeptide): Prkdc<scid>/Prkdc<scid> PMID:11884426
- Cyld (CYLD lysine 63 deubiquitinase): Cyld<tm1Lex>/Cyld<tm1Lex> PMID:17053834

Further genes annotated to more specific terms (16):
Agr2, Aida, Atp5if1, Atp8a2, Cldn15, Esr2, Htr2a, Mad2l2, Muc2, Myd88, Sav1, Smtn, Tgfb1, Thra, Tm6sf2, Trp73

Identifier: MP:0000488
Parent terms: is a abnormal intestine morphology
Child terms with annotated genes: abnormal enterocyte morphology (25)
